# MP_ABNORMAL_CERVICAL_RIB

Organism: Mus musculus
Source: MSigDB 2026.2.Mm, Mammalian Phenotype Ontology

alternate location or appearance of a rare supernumerary rib commonly articulating with the seventh cervical vertebrae (above the normal first rib) but not reaching the sternum anteriorly

Members (16):
Coro1c 1700067K01Rik Polb Col4a2 Setd5 Mllt3 Wfikkn1 Sh3pxd2a Smg9 Dbn1 Adamts3 Cert1 Pthlh Camsap3 Wbp11 Prmt7

Exact source: MP:0008922
